# carboxylesterase activity

Organism: Saccharomyces cerevisiae S288C
Source: Gene Ontology annotations
Aspect: molecular function
Evidence codes: IEA electronic annotation

Catalysis of the reaction: a carboxylic ester + H2O = a carboxylate + an alcohol + H+.

Genes annotated directly (1):
- YJU3 (acylglycerol lipase): enables, IEA

Identifier: GO:0106435
Parent terms: is a carboxylic ester hydrolase activity
